ZNF83 (zinc finger protein 83)
Homo sapiens, ChEA3 tissue library, cervix

Content: genes co-expressed with the factor in samples of this tissue

Co-expressed genes (300):
RELN, NRROS, GFRA1, FAM180A, RAMP3, DCC, LLNLF-173C4.1, ZNF875, LRRC43, ZFP2, SHANK2, TMEM86A, HAVCR1, DSCAM, NBEAP1, SPTSSB, MYH13, RP11-262D11.2, NOTO, KRTAP5-4, BDKRB1, ATP12A, SUN3, CCDC60, MCHR2,
ZIC4, GLYATL2, OR7E21P, RAC1P4, EXD1, AC126365.1, RP11-805F19.4, MYH4, SNX18P14, CH17-125A10.1, RP1-140J1.4, FAM197Y2, CTD-2349B8.1, CLN8, RBMXP2, AC068044.1, KNG1, HNRNPA1P43, RP11-417N10.5, KRT8P24, HNRNPABP1, NOXO1, NSG1, KRT18P51, FREM2,
RNF180, RP11-542C16.2, SLC39A5, LRRC37A5P, RGS11, PPIAP13, RASL10A, DMGDH, WFDC11, TBX2, GREB1, CCDC144NL, AC138517.6, UGT2A1, LGALS14, DNM1P46, TTLL10, GOLGA2P9, GDF5-AS1, SNX18P12, ABCC13, TEKT3, CRB3, PMCHL2, COL28A1,
RPS11P6, SUCLG2P4, EEF1A1P5, EPHA10, BCAS1, GP2, TMC1, P2RX2, AC098614.2, ZNF461, PRORY, GPR4, CYCSP35, SNX29P2, NRL, RP11-153M7.3, CEP112, TLR7, PPP1R14BP2, PDE1B, SKA2P1, BHMT, TUBA5P, INSL3, LAMB4,
LRMDA, CLCN3P1, NAP1L1P1, IQCN, COL9A1, RP11-457M11.6, SLC19A3, PCP4, SMIM22, AC145141.1, GFRAL, RAB36, KANK3, RPL12P42, RP11-553P9.1, GNRHR2, AC027612.3, RP11-231P20.6, NPAP1P2, ZNF432, ILDR1, KRT8P18, AL354828.2, RP11-648O15.1, SLC30A8,
NPM1P27, AC009237.8, TAF8, RP11-756P10.3, RP11-74M13.4, LRRTM4, OTUD6A, CTC-429P9.4, AC004076.7, HMGN2P3, RP11-274B21.12, C6orf141, KIAA0408, DYNC2LI1, CRCP, CPAMD8, PPM1F, CIART, TFF1, BCAS3, HERC2P5, ZNF677, ZNF829, SULT2B1, B3GALT1,
RP4-673D20.3, PTPN7, TSPAN19, AC092933.4, PLA2G4D, VSIG1, ZNF418, HERC2P8, C10orf67, AC074019.2, NLGN4Y, RP11-302B13.1, C2, KRT8P11, HID1, IDI2, FTH1P2, LANCL2, TADA2B, TTPAL, ZNF439, CELP, CLUL1, RP3-499B10.3, PPM1D,
RP11-229P13.2, GPR27, RNF223, ALOX12P2, OLA1P2, GNGT1, SLC36A2, TBXA2R, IFT22, SLC44A4, BEND7, CXCR5, PCDHB16, AIRIM, FSD1, TBC1D22A, MBD5, CTB-50L17.14, HNRNPA1L3, PLEKHM1P1, KCNMB2, FANCD2OS, C1orf50, BEST3, AC006486.9,
RPSAP46, EPHA4, SHH, SRP72P2, ZNF114, TRIM69, KCNH6, GUSBP5, BMP4, PLEKHB1, ZNF726, UGT1A1, PPP1R13B, SERTAD3, RTL5, NEURL3, RPL21P122, HMGB1P39, ABCC9, ZDHHC15, CACNG4, OPA3, ZNF101, CTB-134H23.3, ZNF99,
PREX2, PADI4, FHIT, ZNF440, ZNF552, GRAMD4P3, AC136289.1, AS3MT, ZNF492, USP9Y, BCAS4, SLC13A3, PNLIPP1, ILKAP, CYP2B6, CFAP299, CHRNA3, ATL1, LRRD1, RSPH3, WDR93, CTC-559E9.6, RP4-701O16.5, ARL5C, UGDH,
CNTNAP2, ZNF540, SSTR2, RP11-58E21.1, SPATS2L, CHRNB4, LRCH3, COX18, SULT2A1, PCDHGA8, POLD4, ZCWPW2, CALM2P2, MPP4, KCNA7, LMOD3, PCSK2, POLN, POU5F1B, CDC5L, MAGEB10, DNAI4, RPH3A, IL17RE, AC000089.3,
XXBAC-BCX105G6.12, GRB14, PLPPR3, CCL16, TAPBPL, APPBP2, KRTCAP3, ZNF487, PCDH11X, AC104306.1, BMS1P17, SLFN12L, ZNF250, ZIM3, HNRNPA1P40, GTF2IRD2P1, PPP2R3A, SYT5, AC007040.11, CCDC27, C12orf60, SEPTIN14, HOXC5, SVIP, ZNF264
